Organism: Arabidopsis thaliana
Source: miEAA, GO Annotations indirect mature

microRNAs (3):
- ath-miR160c-5p
- ath-miR160b
- ath-miR160a-5p

microRNA set: double-stranded DNA binding (GO:0003690)
